Organism: Homo sapiens
Source: GenCC gene-disease validity submissions

Genes (1):
- LMNA (lamin A/C): strong (autosomal dominant, Genomics England PanelApp); strong (autosomal dominant, Labcorp Genetics (formerly Invitae)) PMID:21346069 PMID:23313286; supportive (autosomal dominant, Orphanet) PMID:10587585 PMID:10739751; definitive (autosomal dominant, G2P) PMID:10587585 PMID:10655060

Disease: familial partial lipodystrophy, Dunnigan type
Identifier: MONDO:0007906
